# histiocytosis-lymphadenopathy plus syndrome

Organism: Homo sapiens
Source: Rat Genome Database disease ontology annotations
Evidence codes: EXP inferred from experiment; IAGP association of genotype and phenotype

A syndrome characterized by histiocytosis, hyperpigmentation, hypertrichosis, hepatosplenomegaly, heart anomalies, hearing loss, hypogonadism, and reduced height that has material basis in homozygous or compound heterozygous mutation in SLC29A3 on 10q22.1. This syndrome comprises features from 4 histiocytic disorders that were previously considered distinct: Faisalabad histiocytosis, sinus histiocytosis with massive lymphadenopathy, H syndrome, and pigmented hypertrichosis with insulin-dependent diabetes mellitus syndrome.

Genes annotated directly (1):
- SLC29A3 (solute carrier family 29 member 3): EXP from CTD PMID:20140240; IAGP from ClinVar; IAGP from OMIM; 16 more

Identifier: DOID:0111278
Synonyms: Asrar Facharzt Haque Syndrome; Faisalabad histiocytosis; familial Rosai-Dorfman disease; histiocytosis and lymphadenopathy with or without cutaneous, cardiac, and/or endocrine features, joint contractures, and/or deafness; Histiocytosis with Joint Contractures and Sensorineural Deafness; HJCD
Parent terms: is a autosomal recessive disease; is a sensorineural hearing loss; is a syndrome; is a Sinus Histiocytosis; is a Contracture; is a Hoarseness
